Gene list: PMC12464728-HSR2-8-e71283-s008.pdf-376-ZNF280B_ZNF280B
Species: Homo sapiens
Database: Harmonizome dataset Rummagene Transcription Factor Associations 2026
Study: PMC12464728
Set type: transcription factor
Association: gene-transcription factor associations from automated text-mining of biomedical literature
Measurement: association by text-mining

Genes (45):
- CXXC1 (CXXC finger protein 1)
- DACH1 (dachshund family transcription factor 1)
- EBF2 (EBF transcription factor 2)
- GABPA (GA binding protein transcription factor subunit alpha)
- HIC2 (HIC ZBTB transcriptional repressor 2)
- HOXD1 (homeobox D1)
- HOXD12 (homeobox D12)
- MEF2D (myocyte enhancer factor 2D)
- NFXL1 (nuclear transcription factor, X-box binding like 1)
- NME2 (NME/NM23 nucleoside diphosphate kinase 2)
- NPAS3 (neuronal PAS domain protein 3)
- OTX1 (orthodenticle homeobox 1)
- PCGF6 (polycomb group ring finger 6)
- PITX2 (paired like homeodomain 2)
- PRMT3 (protein arginine methyltransferase 3)
- SGSM2 (small G protein signaling modulator 2)
- SOX15 (SRY-box transcription factor 15)
- TBX5 (T-box transcription factor 5)
- TFAP2D (transcription factor AP-2 delta)
- TFCP2 (transcription factor CP2)
- THAP6 (THAP domain containing 6)
- TLX2 (T cell leukemia homeobox 2)
- TTF1 (transcription termination factor 1)
- ZKSCAN8 (zinc finger with KRAB and SCAN domains 8)
- ZNF197 (zinc finger protein 197)
- ZNF200 (zinc finger protein 200)
- ZNF211 (zinc finger protein 211)
- ZNF28 (zinc finger protein 28)
- ZNF32 (zinc finger protein 32)
- ZNF444 (zinc finger protein 444)
- ZNF529 (zinc finger protein 529)
- ZNF557 (zinc finger protein 557)
- ZNF572 (zinc finger protein 572)
- ZNF585B (zinc finger protein 585B)
- ZNF607 (zinc finger protein 607)
- ZNF615 (zinc finger protein 615)
- ZNF675 (zinc finger protein 675)
- ZNF765 (zinc finger protein 765)
- ZNF772 (zinc finger protein 772)
- ZNF780B (zinc finger protein 780B)
- ZNF791 (zinc finger protein 791)
- ZNF81 (zinc finger protein 81)
- ZNF845 (zinc finger protein 845)
- ZNF879 (zinc finger protein 879)
- ZNF891 (zinc finger protein 891)
